Set: Notch signaling pathway
Species: Drosophila melanogaster
Database: FlyEnrichr library KEGG 2019
Set type: genes taking part in a curated pathway

Genes (22):
aph-1, Bx42, CG6843, CtBP, Delta, dsh, dx, fng, Gcn5, gro, H, HDAC1, mam, N, Nct, nej, numb, pen-2, Psn, Ser, Su(H), Tace
